phosphatidylglycerophosphatase activity
Saccharomyces cerevisiae S288C, Gene Ontology annotations

Catalysis of the reaction: phosphatidylglycerophosphate + H2O = phosphatidylglycerol + phosphate.

Identifier: GO:0008962
Parent terms: is a phosphatase activity
Aspect: molecular function
Evidence codes: IBA biological aspect of ancestor; IDA direct assay; IEA electronic annotation; IGI genetic interaction; IMP mutant phenotype; RCA reviewed computational analysis

Genes annotated directly (1):
- GEP4 (phosphatidylglycerophosphatase): enables, IDA PMID:20485265; IGI with CRD1 PMID:20485265; IMP PMID:20485265; IEA; 2 more
